# Human papillomavirus type 131 E2 (gene: E2)

Organism: Homo sapiens
Source: Enrichr library Virus-Host PPI P-HIPSTer 2020
Set type: human proteins that interact, or are predicted to interact, with a virus or viral protein
Resource: http://phipster.org/

Genes (36):
GSK3B, CD8A, TRIB3, YLPM1, DIAPH1, ARHGEF4, EZR, SRPK2, VARS1, ATM, EVL, ARHGEF11, SYVN1, PDE4D, U2AF2, LRRK2, CSNK2A1, SRC, ENAH, STAT1, BRCA1, CTNNB1, ELAVL1, HSP90AA1, DAAM1,
FASLG, BRD4, CDK2, STAT3, FMNL1, PSMD4, BRDT, PFAS, WASF1, BAG3, GRB2
